Organism: Danio rerio
Source: Alliance of Genome Resources disease annotations
Evidence codes: IEA electronic annotation

Associated genes (1):
- ciao1 (cytosolic iron-sulfur assembly component 1): implicated via orthology, IEA based on CIAO1 (Hsa)

Disease: multiple mitochondrial dysfunctions syndrome 10
A multiple mitochondrial dysfunctions syndrome characterized by proximal and axial muscle weakness, fluctuating creatine kinase elevation, respiratory insufficiency and central nervous symptoms, including learning difficulties and neurobehavioral comorbidities, that has material basis in compound heterozygous mutation in the CIAO1 gene on chromosome 2q11.
Identifier: DOID:0070737
Synonyms: MMDS10
Parent terms: is a autosomal recessive disease; is a multiple mitochondrial dysfunctions syndrome
